Organism: Homo sapiens
Source: GenCC gene-disease validity submissions

Genes (1):
- SLC26A2 (solute carrier family 26 member 2): strong (autosomal recessive, Ambry Genetics); strong (autosomal recessive, Labcorp Genetics (formerly Invitae)) PMID:7923357 PMID:10482955; supportive (autosomal recessive, Orphanet) PMID:20301524

Disease: diastrophic dysplasia
Identifier: MONDO:0009107
